Organism: Mus musculus
Source: miEAA, miRTarBase mature

microRNAs (1):
mmu-miR-17-5p

microRNA set: Kbtbd8
